Organism: Mus musculus
Source: miEAA, GO Annotations indirect mature

microRNAs (27):
- mmu-miR-223-3p
- mmu-miR-339-5p
- mmu-miR-804
- mmu-miR-340-5p
- mmu-miR-139-5p
- mmu-miR-126a-5p
- mmu-miR-298-5p
- mmu-miR-181a-5p
- mmu-miR-125b-1-3p
- mmu-miR-3089-5p
- mmu-miR-136-5p
- mmu-miR-5135
- mmu-miR-3473c
- mmu-miR-706
- mmu-miR-10a-5p
- mmu-miR-3082-5p
- mmu-miR-142a-5p
- mmu-miR-665-3p
- mmu-miR-345-3p
- mmu-miR-590-3p
- mmu-miR-1195
- mmu-miR-759
- mmu-miR-709
- mmu-miR-1199-5p
- mmu-miR-883b-5p
- mmu-miR-10b-5p
- mmu-miR-541-5p

microRNA set: U2-type catalytic step 1 spliceosome (GO:0071006)
